# GO0050510 n acetylgalactosaminyl proteoglycan 3 beta glucuronosyltransferase activity

Organism: Homo sapiens
Source: miEAA, miRWalk GO mature

microRNAs (18):
- hsa-let-7b-5p
- hsa-miR-1-3p
- hsa-miR-10b-5p
- hsa-miR-124-3p
- hsa-miR-125b-5p
- hsa-miR-15b-5p
- hsa-miR-192-5p
- hsa-miR-193b-3p
- hsa-miR-215-5p
- hsa-miR-26b-5p
- hsa-miR-339-5p
- hsa-miR-375-3p
- hsa-miR-484
- hsa-miR-671-3p
- hsa-miR-671-5p
- hsa-miR-766-3p
- hsa-miR-9-5p
- hsa-miR-98-5p
